muscular dystrophy, limb-girdle, autosomal recessive 29
Homo sapiens, GenCC gene-disease validity submissions

Identifier: MONDO:0971171

Genes (1):
- SNUPN (snurportin 1): definitive (autosomal recessive, Ambry Genetics); strong (autosomal recessive, PanelApp Australia) PMID:38366623 PMID:38413582; strong (autosomal recessive, G2P) PMID:38366623 PMID:38413582
